# embryonic camera-type eye development

Organism: Danio rerio
Source: Gene Ontology annotations
Aspect: biological process
Evidence codes: IDA direct assay; IGI genetic interaction; IMP mutant phenotype

The process occurring during the embryonic phase whose specific outcome is the progression of the eye over time, from its formation to the mature structure.

Genes annotated directly (13):
- bicdl1 (BICD family like cargo adaptor 1): acts upstream of or within, IMP PMID:20360680
- fgf8a (fibroblast growth factor 8a): acts upstream of or within, IMP PMID:16236770
- gdf6a (growth differentiation factor 6a): acts upstream of or within, IMP PMID:21070663
- hspa8 (heat shock protein 8): acts upstream of or within, IGI with ZFIN:ZDB-GENO-240514-2 PMID:36576422; IMP PMID:36576422
- igf1ra (insulin like growth factor 1a receptor): acts upstream of or within, IGI with ZFIN:ZDB-MRPHLNO-061130-3, ZFIN:ZDB-MRPHLNO-061130-4, ZFIN:ZDB-MRPHLNO-061130-5, ZFIN:ZDB-MRPHLNO-061130-6 PMID:17332774
- igf1rb (insulin like growth factor 1b receptor): acts upstream of or within, IGI with ZFIN:ZDB-MRPHLNO-061130-3, ZFIN:ZDB-MRPHLNO-061130-4, ZFIN:ZDB-MRPHLNO-061130-5, ZFIN:ZDB-MRPHLNO-061130-6 PMID:17332774
- irx1a (iroquois homeobox 1a): acts upstream of or within, IMP PMID:15497138
- lmo4la (LIM domain only 4-like a): acts upstream of or within, IDA PMID:17692837; IMP PMID:17692837
- mab21l2 (mab-21-like 2): acts upstream of or within, IGI with ZFIN:ZDB-GENO-240514-2 PMID:36576422; IMP PMID:36576422
- mib1 (MIB E3 ubiquitin protein ligase 1): acts upstream of or within, IMP PMID:15680358
- nes (nestin): acts upstream of or within, IMP PMID:20174467 | involved in, IMP PMID:20174467
- shha (sonic hedgehog signaling molecule a): acts upstream of or within, IMP PMID:15857917
- smo (smoothened, frizzled class receptor): acts upstream of or within, IDA PMID:15857917

Further genes annotated to more specific terms (29):
- afap1l2 (actin filament associated protein 1 like 2)
- tln1 (talin 1)
- vax2 (ventral anterior homeobox 2)
- vax1 (ventral anterior homeobox 1)
- plxna2 (plexin A2)
- epha4a (eph receptor A4a)
- znf503 (zinc finger protein 503)
- ptch2 (patched 2)
- foxc1a (forkhead box C1a)
- lmx1bb (LIM homeobox transcription factor 1, beta b)
- phactr4b (phosphatase and actin regulator 4b)
- znf703 (zinc finger protein 703)
- tdgf1 (teratocarcinoma-derived growth factor 1)
- plxna1a (plexin A1a)
- tfec (transcription factor EC)
- foxh1 (forkhead box H1)
- sema6a (sema domain, transmembrane domain (TM), and cytoplasmic domain, (semaphorin) 6A)
- efnb2a (ephrin B2a)
- sema6ca (sema domain, transmembrane domain (TM), and cytoplasmic domain, (semaphorin) 6Ca)
- pitx2 (paired-like homeodomain 2)
- fat1a (FAT atypical cadherin 1a)
- lum (lumican)
- nid2a (nidogen 2a (osteonidogen))
- rax (retina and anterior neural fold homeobox)
- phactr4a (phosphatase and actin regulator 4a)
- adamts16 (ADAM metallopeptidase with thrombospondin type 1 motif, 16)
- sfrp1a (secreted frizzled-related protein 1a)
- wnt11f2 (wnt 11, family member 2)
- tcf7l1a (transcription factor 7 like 1a)

Identifier: GO:0031076
Synonyms: embryonic eye development
Parent terms: is a camera-type eye development; is a embryonic organ development
Child terms with annotated genes: embryonic camera-type eye morphogenesis (32)
